Organism: Mus musculus
Source: miEAA, GO Annotations indirect mature

microRNAs (137):
mmu-let-7b-5p, mmu-miR-101a-3p, mmu-miR-106a-5p, mmu-miR-106b-5p, mmu-miR-10a-3p, mmu-miR-10a-5p, mmu-miR-10b-5p, mmu-miR-1192, mmu-miR-1195, mmu-miR-1197-3p, mmu-miR-1199-5p, mmu-miR-122-5p, mmu-miR-124-3p, mmu-miR-1264-5p, mmu-miR-129-1-3p, mmu-miR-129-2-3p, mmu-miR-129-5p, mmu-miR-130b-3p, mmu-miR-134-5p, mmu-miR-136-5p, mmu-miR-139-5p, mmu-miR-140-5p, mmu-miR-145a-5p, mmu-miR-149-5p, mmu-miR-150-5p,
mmu-miR-155-5p, mmu-miR-15a-5p, mmu-miR-17-5p, mmu-miR-181a-5p, mmu-miR-181b-5p, mmu-miR-182-5p, mmu-miR-185-5p, mmu-miR-1897-5p, mmu-miR-1928, mmu-miR-196a-5p, mmu-miR-196b-5p, mmu-miR-199a-3p, mmu-miR-19b-3p, mmu-miR-1a-3p, mmu-miR-1b-5p, mmu-miR-200a-3p, mmu-miR-203-3p, mmu-miR-203-5p, mmu-miR-20a-5p, mmu-miR-20b-5p, mmu-miR-210-3p, mmu-miR-214-3p, mmu-miR-221-3p, mmu-miR-222-3p, mmu-miR-223-3p,
mmu-miR-24-3p, mmu-miR-26a-5p, mmu-miR-27a-3p, mmu-miR-27a-5p, mmu-miR-27b-3p, mmu-miR-297a-5p, mmu-miR-297b-5p, mmu-miR-297c-5p, mmu-miR-29a-3p, mmu-miR-29b-1-5p, mmu-miR-29b-2-5p, mmu-miR-29b-3p, mmu-miR-29c-3p, mmu-miR-301b-3p, mmu-miR-3064-5p, mmu-miR-3076-3p, mmu-miR-3076-5p, mmu-miR-3085-3p, mmu-miR-3087-3p, mmu-miR-3088-3p, mmu-miR-3089-5p, mmu-miR-30a-5p, mmu-miR-30c-5p, mmu-miR-31-5p, mmu-miR-3102-3p,
mmu-miR-324-3p, mmu-miR-327, mmu-miR-329-3p, mmu-miR-335-3p, mmu-miR-340-5p, mmu-miR-342-3p, mmu-miR-342-5p, mmu-miR-3473c, mmu-miR-3475-3p, mmu-miR-34b-5p, mmu-miR-362-3p, mmu-miR-362-5p, mmu-miR-370-3p, mmu-miR-377-3p, mmu-miR-378b, mmu-miR-380-3p, mmu-miR-3968, mmu-miR-425-5p, mmu-miR-433-3p, mmu-miR-434-3p, mmu-miR-450b-5p, mmu-miR-466b-3p, mmu-miR-466c-3p, mmu-miR-466d-5p, mmu-miR-466i-3p,
mmu-miR-466i-5p, mmu-miR-466k, mmu-miR-466l-5p, mmu-miR-466m-3p, mmu-miR-466o-3p, mmu-miR-466p-3p, mmu-miR-493-3p, mmu-miR-495-3p, mmu-miR-501-5p, mmu-miR-503-5p, mmu-miR-5098, mmu-miR-5101, mmu-miR-5114, mmu-miR-5133, mmu-miR-539-5p, mmu-miR-541-5p, mmu-miR-590-3p, mmu-miR-615-5p, mmu-miR-667-3p, mmu-miR-669b-5p, mmu-miR-669d-5p, mmu-miR-680, mmu-miR-684, mmu-miR-687, mmu-miR-690,
mmu-miR-706, mmu-miR-709, mmu-miR-712-5p, mmu-miR-7a-5p, mmu-miR-7b-5p, mmu-miR-883a-3p, mmu-miR-883a-5p, mmu-miR-883b-3p, mmu-miR-9-5p, mmu-miR-93-5p, mmu-miR-96-3p, mmu-miR-98-5p

microRNA set: cellular response to growth factor stimulus (GO:0071363)
